Compound: CCG 50014
Species: Homo sapiens
Database: Probes & Drugs

Targets (5):
- REP: biochemical pActivity 6.73
- RGS16 (regulator of G protein signaling 16): biochemical pActivity 5.46
- RGS19 (regulator of G protein signaling 19): inhibitor; biochemical pActivity 5.96
- RGS4 (regulator of G protein signaling 4): inhibitor; biochemical pActivity 7.52
- RGS8 (regulator of G protein signaling 8): inhibitor; biochemical pActivity 4.96
